Renal steatosis
Homo sapiens, Human Phenotype Ontology gene annotations

Abnormal fat accumulation in the kidneys.

Identifier: HP:0000799
Synonyms: Fatty kidney
Parent terms: is a Abnormal renal morphology

Genes with this phenotype in their diseases (11):
- PCK1 (phosphoenolpyruvate carboxykinase 1): phosphoenolpyruvate carboxykinase deficiency, cytosolic (OMIM:261680)
- LDLRAP1 (low density lipoprotein receptor adaptor protein 1): Homozygous familial hypercholesterolemia (ORPHA:391665, occasional)
- PCK2 (phosphoenolpyruvate carboxykinase 2, mitochondrial): phosphoenolpyruvate carboxykinase deficiency, mitochondrial (OMIM:261650)
- ABCG8 (ATP binding cassette subfamily G member 8): Homozygous familial hypercholesterolemia (ORPHA:391665, occasional)
- PCSK9 (proprotein convertase subtilisin/kexin type 9): Homozygous familial hypercholesterolemia (ORPHA:391665, occasional)
- SIX1 (SIX homeobox 1): branchiootorenal syndrome 1 (OMIM:113650)
- EYA1 (EYA transcriptional coactivator and phosphatase 1): branchiootorenal syndrome 1 (OMIM:113650)
- LDLR (low density lipoprotein receptor): Homozygous familial hypercholesterolemia (ORPHA:391665, occasional)
- APOB (apolipoprotein B): Homozygous familial hypercholesterolemia (ORPHA:391665, occasional)
- ABCG5 (ATP binding cassette subfamily G member 5): Homozygous familial hypercholesterolemia (ORPHA:391665, occasional)
- APOE (apolipoprotein E): Dysbetalipoproteinemia (ORPHA:412, occasional)
